Gene class: Elevated expression in Proliferating cells (cell type group)
Species: Homo sapiens
Database: Human Protein Atlas

Genes (188):
- ACADS: (cell type enhanced, 204.0 nCPM)
- ADH1C (alcohol dehydrogenase 1C (class I), gamma polypeptide): (cell type enhanced, 182.6 nCPM)
- AGMAT: (cell type enhanced, 57.7 nCPM)
- AGR2: (cell type enhanced, 5670.1 nCPM)
- AGR3: (cell type enhanced, 651.9 nCPM)
- ALPG: (cell type enhanced, 2.6 nCPM)
- ARHGAP11B: (cell type enhanced, 3.6 nCPM)
- ARID3C (AT-rich interaction domain 3C): (cell type enhanced, 1.3 nCPM)
- ARSL: (cell type enhanced, 79.8 nCPM)
- ATE1: (cell type enhanced, 725.4 nCPM)
- ATP5MF: (cell type enhanced, 1499.6 nCPM)
- AURKB (aurora kinase B): (cell type enhanced, 60.0 nCPM)
- B3GNT7: (cell type enhanced, 185.7 nCPM)
- BCL2L15: (cell type enhanced, 123.0 nCPM)
- BTNL3: (cell type enhanced, 51.6 nCPM)
- C9orf152: (cell type enhanced, 74.5 nCPM)
- CARD18: (cell type enhanced, 107.7 nCPM)
- CCL15: (cell type enhanced, 5.9 nCPM)
- CCL25: (group enriched, 387.9 nCPM)
- CCL26: (cell type enhanced, 15.4 nCPM)
- CDC20: (cell type enhanced, 103.3 nCPM)
- CDCA3: (cell type enhanced, 49.1 nCPM)
- CDCA7: (cell type enhanced, 109.7 nCPM)
- CDH17: (cell type enhanced, 327.1 nCPM)
- CDK1: (cell type enhanced, 144.8 nCPM)
- CDKN2A: (group enriched, 511.4 nCPM)
- CDX1: (cell type enhanced, 284.3 nCPM)
- CDX2: (cell type enhanced, 192.9 nCPM)
- CENPA: (cell type enhanced, 67.9 nCPM)
- CENPM: (cell type enhanced, 86.6 nCPM)
- CENPN: (cell type enhanced, 91.0 nCPM)
- CENPV: (cell type enhanced, 133.3 nCPM)
- CENPW (centromere protein W): (cell type enhanced, 276.8 nCPM)
- CHP2: (cell type enhanced, 234.6 nCPM)
- CHST5: (cell type enhanced, 10.9 nCPM)
- CIST1: (cell type enhanced, 123.0 nCPM)
- CKLF: (cell type enhanced, 439.6 nCPM)
- CKMT1A: (cell type enhanced, 113.2 nCPM)
- CKMT1B: (cell type enhanced, 136.7 nCPM)
- CKS1B (CDC28 protein kinase regulatory subunit 1B): (cell type enhanced, 434.5 nCPM)
- CLDN15: (cell type enhanced, 146.6 nCPM)
- CLDN3: (cell type enhanced, 1531.7 nCPM)
- CNIH4: (cell type enhanced, 448.6 nCPM)
- COXFA4L3: (cell type enhanced, 2389.2 nCPM)
- CSAG1: (cell type enhanced, 6.4 nCPM)
- CXCL5 (C-X-C motif chemokine ligand 5): (cell type enhanced, 57.7 nCPM)
- CYP2W1: (cell type enhanced, 51.3 nCPM)
- DMBT1: (cell type enhanced, 717.7 nCPM)
- DQX1: (cell type enhanced, 13.6 nCPM)
- ECT2: (cell type enhanced, 100.0 nCPM)
- EEF1G: (cell type enhanced, 70.1 nCPM)
- EFNA2: (cell type enhanced, 39.2 nCPM)
- EIF5AL1 (eukaryotic translation initiation factor 5A like 1): (cell type enhanced, 44.6 nCPM)
- ELL3: (cell type enhanced, 1.8 nCPM)
- ENSG00000111780: (cell type enhanced, 43.3 nCPM)
- ENSG00000260342: (cell type enhanced, 14.6 nCPM)
- ENSG00000262660: (cell type enhanced, 43.9 nCPM)
- ENSG00000290318: (cell type enhanced, 5.9 nCPM)
- EPCAM (epithelial cell adhesion molecule): (cell type enhanced, 1859.2 nCPM)
- EPHB2: (cell type enhanced, 209.9 nCPM)
- EPS8L3: (cell type enhanced, 101.2 nCPM)
- ETHE1: (cell type enhanced, 501.1 nCPM)
- FEZF1: (cell type enhanced, 35.9 nCPM)
- FGFR2: (group enriched, 856.2 nCPM)
- GATA4: (cell type enhanced, 15.4 nCPM)
- GPHB5: (cell type enhanced, 1.3 nCPM)
- H3C6: (cell type enhanced, 14.1 nCPM)
- HAUS4: (cell type enhanced, 44.3 nCPM)
- HEPH: (cell type enhanced, 146.1 nCPM)
- HMGCS2: (cell type enhanced, 322.5 nCPM)
- HNF4A: (cell type enhanced, 348.2 nCPM)
- HNF4G: (cell type enhanced, 264.9 nCPM)
- HOXA13: (cell type enhanced, 21.8 nCPM)
- HOXB13: (cell type enhanced, 54.0 nCPM)
- HOXC11: (cell type enhanced, 9.0 nCPM)
- HOXD13: (cell type enhanced, 10.0 nCPM)
- HPDL: (cell type enhanced, 23.1 nCPM)
- HTR1B: (cell type enhanced, 2.6 nCPM)
- IFI27: (cell type enhanced, 1611.1 nCPM)
- IGF2BP1: (cell type enhanced, 25.6 nCPM)
- IGF2BP3: (cell type enhanced, 125.6 nCPM)
- IGLV5-45: (cell type enhanced, 1.3 nCPM)
- IL17C: (cell type enhanced, 3.8 nCPM)
- IMPDH2: (cell type enhanced, 105.8 nCPM)
- IQGAP3: (cell type enhanced, 39.7 nCPM)
- ISX: (cell type enhanced, 22.9 nCPM)
- ITM2C (integral membrane protein 2C): (cell type enhanced, 790.7 nCPM)
- KCNE3 (potassium voltage-gated channel subfamily E regulatory subunit 3): (cell type enhanced, 87.2 nCPM)
- KIF20A: (cell type enhanced, 16.7 nCPM)
- KIFC1: (cell type enhanced, 17.1 nCPM)
- KRTCAP3: (cell type enhanced, 235.8 nCPM)
- LEFTY1: (cell type enhanced, 190.1 nCPM)
- LGALS2: (cell type enhanced, 688.6 nCPM)
- LGALS4 (galectin 4): (cell type enhanced, 3292.5 nCPM)
- LRRC19: (cell type enhanced, 41.4 nCPM)
- LRRC31: (cell type enhanced, 25.6 nCPM)
- LSM5: (cell type enhanced, 860.0 nCPM)
- MED18 (mediator complex subunit 18): (cell type enhanced, 2.6 nCPM)
- MGST2: (cell type enhanced, 775.4 nCPM)
- MICOS10: (cell type enhanced, 593.4 nCPM)
- MIEN1 (migration and invasion enhancer 1): (cell type enhanced, 464.0 nCPM)
- MMP1: (cell type enhanced, 130.7 nCPM)
- MOGAT2: (cell type enhanced, 42.4 nCPM)
- MRPL12 (mitochondrial ribosomal protein L12): (cell type enhanced, 18.3 nCPM)
- MRPL38 (mitochondrial ribosomal protein L38): (cell type enhanced, 16.1 nCPM)
- MRPL52: (cell type enhanced, 588.3 nCPM)
- MTCH2: (cell type enhanced, 293.5 nCPM)
- MUC12: (cell type enhanced, 276.2 nCPM)
- MUC13: (cell type enhanced, 271.6 nCPM)
- MUC3A: (cell type enhanced, 108.6 nCPM)
- NDUFV2: (cell type enhanced, 147.5 nCPM)
- NKX6-3: (cell type enhanced, 5.1 nCPM)
- NMUR2: (group enriched, 10.3 nCPM)
- NOX1: (group enriched, 97.0 nCPM)
- NPC1L1: (cell type enhanced, 14.1 nCPM)
- NPSR1: (cell type enhanced, 16.7 nCPM)
- NQO1: (cell type enhanced, 880.5 nCPM)
- NR1I2 (nuclear receptor subfamily 1 group I member 2): (cell type enhanced, 16.1 nCPM)
- NUSAP1: (cell type enhanced, 17.9 nCPM)
- NXPE1: (group enriched, 276.8 nCPM)
- NXPE4: (group enriched, 109.5 nCPM)
- OCIAD2: (cell type enhanced, 483.2 nCPM)
- OLFM4 (olfactomedin 4): (cell type enhanced, 1996.8 nCPM)
- ONECUT2: (group enriched, 162.8 nCPM)
- OOEP: (cell type enhanced, 1261.5 nCPM)
- OR2Z1: (cell type enriched, 1.3 nCPM)
- OTC: (cell type enhanced, 37.6 nCPM)
- PCSK9: (cell type enhanced, 26.9 nCPM)
- PDCD2L: (group enriched, 46.1 nCPM)
- PDX1 (pancreatic and duodenal homeobox 1): (cell type enhanced, 10.3 nCPM)
- PFDN4: (cell type enhanced, 355.0 nCPM)
- PIGR: (cell type enhanced, 4471.2 nCPM)
- PIMREG: (cell type enhanced, 18.9 nCPM)
- PLA2G10: (cell type enhanced, 61.5 nCPM)
- PLCB3: (cell type enhanced, 84.9 nCPM)
- PLK1: (cell type enhanced, 55.1 nCPM)
- POP4: (cell type enhanced, 147.4 nCPM)
- PPIA: (cell type enhanced, 3095.2 nCPM)
- PPP1R14D: (cell type enhanced, 104.3 nCPM)
- PPP1R1B: (cell type enhanced, 351.5 nCPM)
- PRAC1: (cell type enhanced, 553.2 nCPM)
- PRAC2: (cell type enhanced, 53.3 nCPM)
- PRXL2B: (cell type enhanced, 12.8 nCPM)
- PSMB3: (cell type enhanced, 778.0 nCPM)
- PSMB9: (cell type enhanced, 215.3 nCPM)
- QTRT1: (cell type enhanced, 240.8 nCPM)
- R3HDML: (cell type enhanced, 5.7 nCPM)
- RNASEH2A: (cell type enhanced, 16.7 nCPM)
- RNF186: (cell type enhanced, 90.8 nCPM)
- RPA3: (cell type enhanced, 580.6 nCPM)
- RPL19 (ribosomal protein L19): (cell type enhanced, 14562.4 nCPM)
- RPS17: (cell type enhanced, 3075.6 nCPM)
- SAPCD2: (cell type enhanced, 25.2 nCPM)
- SATB2: (cell type enhanced, 273.7 nCPM)
- SEC61G: (cell type enhanced, 1930.2 nCPM)
- SELENBP1: (cell type enhanced, 446.1 nCPM)
- SLC28A2: (cell type enhanced, 39.2 nCPM)
- SLC39A4: (cell type enhanced, 103.8 nCPM)
- SMIM31: (cell type enhanced, 107.7 nCPM)
- SMIM32: (group enriched, 17.5 nCPM)
- SNRPD3: (cell type enhanced, 85.0 nCPM)
- SPINK14: (cell type enhanced, 1.3 nCPM)
- STEAP1: (cell type enhanced, 98.7 nCPM)
- TAC3: (cell type enhanced, 22.4 nCPM)
- TACO1: (cell type enhanced, 20.7 nCPM)
- TK1 (thymidine kinase 1): (cell type enhanced, 143.9 nCPM)
- TM4SF20: (group enriched, 271.7 nCPM)
- TM4SF5: (cell type enhanced, 203.8 nCPM)
- TMEM229A: (cell type enhanced, 6.4 nCPM)
- TMPRSS15: (cell type enhanced, 28.9 nCPM)
- TOMM20: (cell type enhanced, 1085.6 nCPM)
- TROAP: (cell type enhanced, 75.6 nCPM)
- TSPAN13: (cell type enhanced, 381.9 nCPM)
- TSPAN8: (cell type enhanced, 1562.0 nCPM)
- TXN: (cell type enhanced, 5418.9 nCPM)
- UBD: (cell type enhanced, 1.3 nCPM)
- UBE2C: (cell type enhanced, 528.0 nCPM)
- UBE2T: (cell type enhanced, 210.2 nCPM)
- UCN2 (urocortin 2): (cell type enhanced, 1.3 nCPM)
- UGT2B17: (group enriched, 157.2 nCPM)
- UQCRFS1: (cell type enhanced, 1098.4 nCPM)
- URAD: (cell type enhanced, 69.7 nCPM)
- USH1C: (cell type enhanced, 142.3 nCPM)
- VIL1: (cell type enhanced, 180.1 nCPM)
- WDR11: (cell type enhanced, 488.3 nCPM)
- WDR24: (cell type enhanced, 37.2 nCPM)
- XKR7: (group enriched, 7.7 nCPM)
- ZWINT (ZW10 interacting kinetochore protein): (cell type enhanced, 103.8 nCPM)
